postsynaptic recycling endosome
Rattus norvegicus, Gene Ontology annotations

A recycling endosome of the postsynapse. In postsynaptic terminals with dendritic spines, it is typically located at the base of a dendritic spine. It is involved in recycling of neurotransmitter receptors to the postsynaptic membrane. In some cases at least, this recycling is activated by postsynaptic signaling and so can play a role in long term potentiation.

Identifier: GO:0098837
Synonyms: postsynaptic recycling outpost
Parent terms: is a recycling endosome; is a postsynaptic endosome
Child terms with annotated genes: postsynaptic recycling endosome membrane (10)
Aspect: cellular component
Evidence codes: IBA biological aspect of ancestor; IEA electronic annotation; ISO sequence orthology; ISS sequence or structural similarity

Genes annotated directly (7):
- Akap5 (A-kinase anchoring protein 5): is active in, ISO | located in, ISO
- Ap3m1 (adaptor related protein complex 3 subunit mu 1): is active in, ISO
- Rab11a (RAB11a, member RAS oncogene family): is active in, IBA; IEA; ISO
- Snx27 (sorting nexin 27): is active in, ISO
- Stx12 (syntaxin 12): is active in, IBA
- Vps26b (VPS26 retromer complex component B): is active in, IEA; ISO
- Zdhhc2 (zDHHC palmitoyltransferase 2): is active in, IEA; ISO | located in, ISS; IEA; ISO

Further genes annotated to more specific terms (7):
- Rab11fip3 (RAB11 family interacting protein 3)
- Myo5b (myosin Vb)
- Abhd17b (abhydrolase domain containing 17B, depalmitoylase)
- Tfrc (transferrin receptor)
- Tmub1 (transmembrane and ubiquitin-like domain containing 1)
- Abhd17a (abhydrolase domain containing 17A, depalmitoylase)
- Nme4 (NME/NM23 nucleoside diphosphate kinase 4)
